Organism: Bos taurus
Source: Gene Ontology annotations
Aspect: molecular function
Evidence codes: IBA biological aspect of ancestor; IEA electronic annotation

Genes annotated directly (2):
- CLCN7 (chloride voltage-gated channel 7): enables, IEA; IBA
- CLCN3 (chloride voltage-gated channel 3): enables, IEA

GO term: chloride:proton antiporter activity
Enables the transfer of a solute or solutes from one side of a membrane to the other according to the reaction: chloride(out) + proton(in) = chloride(in) + proton(out).
Identifier: GO:0062158
Parent terms: is a solute:inorganic anion antiporter activity; is a proton transmembrane transporter activity; is a chloride transmembrane transporter activity
